Winchester syndrome
Rattus norvegicus, Alliance of Genome Resources disease annotations

A syndrome that is characterized by a loss of bone tissue particularly in the hands and feet.

Identifier: DOID:0080696
Synonyms: MMP14-RELATED CONDITION; Winchester disease; Winchester-Grossman disease; Winchester-Grossman syndrome; WNCHRS
Parent terms: is a osteoporosis; is a syndrome; is a Osteolysis; is a Growth Disorders; is a Contracture; is a Multiple Abnormalities; is a Corneal Opacity
Evidence codes: IEA electronic annotation

Associated genes (1):
- Mmp14 (matrix metallopeptidase 14): implicated via orthology, IEA based on MMP14 (Hsa)
